Organism: Homo sapiens
Source: Harmonizome dataset CTD Gene-Disease Associations
Set type: disease
Association: gene-disease associations by manual literature curation
Measurement: association by literature curation

Genes (12):
CASP3 COX17 CDK2 CDK1 RRM2 ALB GADD45A CCNB1 ABCC2 JUN STAT3 APOBEC3C

Set: Neuritis
Link: http://ctdbase.org/detail.go?type=disease&acc=MESH:D009443
